Organism: Rattus norvegicus
Source: Gene Ontology annotations
Aspect: biological process
Evidence codes: IMP mutant phenotype; ISO sequence orthology; ISS sequence or structural similarity

Genes annotated directly (7):
- Ager (advanced glycosylation end product-specific receptor): involved in, ISO
- Cav3 (caveolin 3): acts upstream of or within, ISO
- Dab2ip (DAB2 interacting protein): involved in, ISS; ISO
- Hgf (hepatocyte growth factor): acts upstream of or within, ISO
- Per1 (period circadian regulator 1): involved in, IMP PMID:24447840
- Phlpp1 (PH domain and leucine rich repeat protein phosphatase 1): involved in, ISO
- Ulk4 (unc-51 like kinase 4): acts upstream of or within, ISO

Shown not to apply (2):
- Trpv4 (transient receptor potential cation channel, subfamily V, member 4): involved in, ISO
- Lgals5 (galectin 5): involved in, ISO

Further genes annotated to more specific terms (47):
- Dlg1 (discs large MAGUK scaffold protein 1)
- Rell2 (RELT-like 2)
- Bmp2 (bone morphogenetic protein 2)
- Il1b (interleukin 1 beta)
- Mir181b1 (microRNA 181b-1)
- Map3k3 (mitogen activated protein kinase kinase kinase 3)
- Mir181b2 (microRNA 181b-2)
- Ptpn22 (protein tyrosine phosphatase, non-receptor type 22)
- Prmt1 (protein arginine methyltransferase 1)
- Gdf6 (growth differentiation factor 6)
- Trem2 (triggering receptor expressed on myeloid cells 2)
- Mink1 (misshapen-like kinase 1)
- Met (MET proto-oncogene, receptor tyrosine kinase)
- Gadd45b (growth arrest and DNA-damage-inducible, beta)
- Map3k4 (mitogen activated protein kinase kinase kinase 4)
- Mfhas1 (multifunctional ROCO family signaling regulator 1)
- Ptger2 (prostaglandin E receptor 2)
- Oprk1 (opioid receptor, kappa 1)
- Cmtm7 (CKLF-like MARVEL transmembrane domain containing 7)
- Lep (leptin)
- Mir181a-1 (microRNA 181a-1)
- Hsph1 (heat shock protein family H (Hsp110) member 1)
- Sphk1 (sphingosine kinase 1)
- Kcnn4 (potassium calcium-activated channel subfamily N member 4)
- Mir181a2 (microRNA 181a-2)
- Dsc2 (desmocollin 2)
- Dusp10 (dual specificity phosphatase 10)
- Ccr2 (C-C motif chemokine receptor 2)
- Rell1 (RELT-like 1)
- Bmp4 (bone morphogenetic protein 4)
- Map3k5 (mitogen-activated protein kinase kinase kinase 5)
- Cyld (CYLD lysine 63 deubiquitinase)
- Sash1 (SAM and SH3 domain containing 1)
- Hand2 (heart and neural crest derivatives expressed 2)
- Dsg3 (desmoglein 3)
- Spi1 (Spi-1 proto-oncogene)
- Mir181d (microRNA 181d)
- Dusp1 (dual specificity phosphatase 1)
- Mir20a (microRNA 20a)
- Zc3h12a (zinc finger CCCH type containing 12A)
- Gadd45g (growth arrest and DNA-damage-inducible, gamma)
- Gadd45a (growth arrest and DNA-damage-inducible, alpha)
- Pja2 (praja ring finger ubiquitin ligase 2)
- Stk39 (serine threonine kinase 39)
- Arhgef2 (Rho/Rac guanine nucleotide exchange factor 2)
- Gsn (gelsolin)
- Ezr (ezrin)

GO term: regulation of p38MAPK cascade
Any process that modulates the frequency, rate or extent of p38MAPK cascade.
Identifier: GO:1900744
Synonyms: regulation of p38 cascade; regulation of p38 MAPK cascade
Parent terms: is a regulation of MAPK cascade
Regulates: regulates p38MAPK cascade
Child terms with annotated genes: positive regulation of p38MAPK cascade (38); negative regulation of p38MAPK cascade (10)
